Organism: Homo sapiens
Source: miEAA, miRTarBase mature

microRNAs (26):
hsa-miR-4724-5p, hsa-miR-193b-3p, hsa-miR-4282, hsa-miR-548g-5p, hsa-miR-4255, hsa-miR-5700, hsa-miR-548aw, hsa-miR-548aj-5p, hsa-miR-429, hsa-miR-548x-5p, hsa-miR-142-3p, hsa-miR-519d-3p, hsa-miR-106b-5p, hsa-miR-200c-3p, hsa-miR-1252-5p, hsa-miR-20a-5p, hsa-miR-30a-5p, hsa-miR-20b-5p, hsa-miR-4777-3p, hsa-miR-93-5p, hsa-miR-375-3p, hsa-miR-6800-3p, hsa-miR-1468-3p, hsa-miR-548f-5p, hsa-miR-17-5p,
hsa-miR-200b-3p

microRNA set: SEC23A
